# Acinar cell:Salivary Gland

Organism: Homo sapiens
Source: Enrichr library CellMarker Augmented 2021
Set type: marker genes of a cell type
Resource: http://biocc.hrbmu.edu.cn/CellMarker/

Genes (96):
ABLIM3, ADM, BMP6, BMX, CABP5, CALD1, CDA, CDC42EP2, CHST15, CLDN5, CXCL5, DAB2, DNASE1L1, DSE, DYTN, ECE1, EGFL7, ERG, ESAM, ESM1, FHL1, FOXC2, GATA2, GIPC3, GNG11,
GP9, GRK5, HLX, HMOX1, IL13RA1, INPP5A, ITGA5, ITGB3, ITGB5, KCTD12, KIF13A, LATS2, LGALSL, LHFPL2, LRRC32, LTBP1, LY6G6E, LY6G6F, LYVE1, MMRN1, MSRB3, MYCT1, MYL9, MYZAP, NID1,
PAPSS2, PARVB, PDE2A, PDE3A, PDK4, PDLIM7, PEAR1, PF4, PF4V1, PLA2G4A, PPBP, PPBPP2, PTGS1, PTGS2, PTP4A2P2, PXDC1, PYGL, RAB31, RAB32, RCN3, RHOBTB1, RUFY1, SCGB1C1, SCGB1C2, SEC14L1,
SELP, SH3RF3, SMOX, SNCA, SOX17, SPX, TAL1, TBC1D9, TEK, THBD, TLR4, TMEM158, TNFRSF10C, TREML1, TREML3P, TXNDC5, VCL, VEGFC, VWF, WLS, YBX3
